Organism: Dictyostelium discoideum
Source: Gene Ontology annotations
Aspect: cellular component
Evidence codes: IDA direct assay

Genes annotated directly (2):
- H3a (histone H3): is active in, IDA PMID:20188556
- H3b (histone H3): is active in, IDA PMID:35027540

GO term: nucleolar chromatin
The portion of nuclear chromatin associated with the nucleolus; includes the DNA encoding the ribosomal RNA.
Identifier: GO:0030874
Parent terms: is a chromatin; part of nuclear chromosome; part of nucleolus
